Organism: Homo sapiens
Source: Enrichr library Jensen COMPARTMENTS
Set type: proteins located in a subcellular compartment
Resource: http://compartments.jensenlab.org/

Genes (57):
- ADAMTS2 (ADAM metallopeptidase with thrombospondin type 1 motif 2)
- AKNA (AT-hook transcription factor)
- APOC2 (apolipoprotein C2)
- BMAL1 (basic helix-loop-helix ARNT like 1)
- BTK (Bruton tyrosine kinase)
- CA10 (carbonic anhydrase 10 (inactive))
- CD163 (CD163 molecule)
- CD274 (CD274 molecule)
- CD58 (CD58 molecule)
- CDC6 (cell division cycle 6)
- CLEC3B (C-type lectin domain family 3 member B)
- CSF2 (colony stimulating factor 2)
- CTLA4 (cytotoxic T-lymphocyte associated protein 4)
- DHFR (dihydrofolate reductase)
- DLL1 (delta like canonical Notch ligand 1)
- DNAI7 (dynein axonemal intermediate chain 7)
- FDPS (farnesyl diphosphate synthase)
- GEN1 (GEN1 structure-specific endonuclease)
- HMGA1 (high mobility group AT-hook 1)
- IDI1 (isopentenyl-diphosphate delta isomerase 1)
- IFNA2 (interferon alpha 2)
- IL7R (interleukin 7 receptor)
- ITGA2 (integrin subunit alpha 2)
- KLHL27 (kelch like family member 27)
- LAMTOR5 (late endosomal/lysosomal adaptor, MAPK and MTOR activator 5)
- LAS1L (LAS1 like ribosome biogenesis factor)
- LMNB2 (lamin B2)
- MDN1 (midasin AAA ATPase 1)
- NOL9 (nucleolar protein 9)
- PELP1 (proline, glutamate and leucine rich protein 1)
- PER2 (period circadian regulator 2)
- PGPEP1 (pyroglutamyl-peptidase I)
- PHLDA2 (pleckstrin homology like domain family A member 2)
- PIK3CD (phosphatidylinositol-4,5-bisphosphate 3-kinase catalytic subunit delta)
- PIK3R5 (phosphoinositide-3-kinase regulatory subunit 5)
- PIP5KL1 (phosphatidylinositol-4-phosphate 5-kinase like 1)
- PTS (6-pyruvoyltetrahydropterin synthase)
- PWP2 (PWP2 small subunit processome component)
- RAPGEF3 (Rap guanine nucleotide exchange factor 3)
- RAPGEF4 (Rap guanine nucleotide exchange factor 4)
- RPF2 (ribosome production factor 2 homolog)
- RPL8 (ribosomal protein L8)
- RRP1 (ribosomal RNA processing 1)
- SENP3 (SUMO specific peptidase 3)
- SERTAD2 (SERTA domain containing 2)
- SLC6A8 (solute carrier family 6 member 8)
- SPX (spexin hormone)
- SREBF2 (sterol regulatory element binding transcription factor 2)
- STX8 (syntaxin 8)
- TECR (trans-2,3-enoyl-CoA reductase)
- TEX10 (testis expressed 10)
- TGM4 (transglutaminase 4)
- TIE1 (tyrosine kinase with immunoglobulin like and EGF like domains 1)
- TOX (thymocyte selection associated high mobility group box)
- TPI1 (triosephosphate isomerase 1)
- WDR18 (WD repeat domain 18)
- WDR74 (WD repeat domain 74)

Gene list: Rix1 complex
